# Warburg Effect

Organism: Homo sapiens
Source: SMPDB, Enrichment Map gene sets

Genes (38):
ACLY ACO1 ALDOC CAD BCKDHB BPGM CS ENO1 FH GAPDHS GLS GLUD1 GPI GSR H6PD HK1 IDH1 IDH3A IDH3G IREB2 MDH1 MPC1 OGDH PDHX PFKM
PGD PGK2 PKM RPIA SDHA SDHB SDHC SDHD SLC16A1 SLC2A13 SUCLA2 TALDO1 TKTL1

Identifier: SMP0086930
